# 88 min post first-cleavage Ce

Organism: Caenorhabditis elegans
Source: WormBase development annotations

The time period encompassing the 88th minute post first cleavage at 20 Centigrade with respect to Sulston's lineage tree.

Genes expressed at this stage (2):
- egl-27 (Egg-laying defective protein 27;GATA-type domain-containing protein): WBPaper00040986
- ref-1 (Regulator of fusion ref-1): WBPaper00040986

Identifier: WBls:0000199
Parent terms: is a occurrent; is a C. elegans life stage occurring during blastula embryo; part of blastula embryo Ce
